# epidermal cell division

Organism: Danio rerio
Source: Gene Ontology annotations
Aspect: biological process
Evidence codes: IMP mutant phenotype

Any process resulting in the physical partitioning and separation of an epidermal cell, any of the cells making up the epidermis, into daughter cells.

Genes annotated directly (1):
- piezo1 (piezo type mechanosensitive ion channel component 1 (Er blood group)): acts upstream of or within, IMP PMID:28199303

Identifier: GO:0010481
Parent terms: is a cell division
